NAD(P)H oxidase H2O2-forming activity
Macaca mulatta, Gene Ontology annotations

Catalysis of the reaction: NAD(P)H + H+ + O2 = NAD(P)+ + H2O2.

Identifier: GO:0016174
Parent terms: is a oxidoreductase activity, acting on NAD(P)H, oxygen as acceptor
Aspect: molecular function
Evidence codes: IBA biological aspect of ancestor; IEA electronic annotation

Genes annotated directly (7):
- AIFM1 (apoptosis inducing factor mitochondria associated 1): enables, IBA; IEA
- CYBB (cytochrome b-245 beta chain): enables, IBA
- DUOX1 (dual oxidase 1): enables, IEA; IBA
- DUOX2 (dual oxidase 2): enables, IBA; IEA
- NOX1 (NADPH oxidase 1): enables, IBA
- NOX3 (NADPH oxidase 3): enables, IBA
- NOX4 (NADPH oxidase 4): enables, IBA; IEA

Genes annotated directly: enables, IEA (5):
CYB5R4, FMO5, KMO, MICAL1, PYROXD1
